Phenotype: Premature birth following premature rupture of fetal membranes
Species: Homo sapiens
Database: Human Phenotype Ontology gene annotations
Identifier: HP:0005100
Synonyms: Premature birth following premature rupture of foetal membranes
Parent terms: is a Premature birth; is a Premature rupture of membranes

Genes with this phenotype in their diseases (1):
- COL5A1 (collagen type V alpha 1 chain): Ehlers-Danlos syndrome, classic type, 1 (OMIM:130000)
